# PMC4048572 F8

Organism: Homo sapiens
Source: Enrichr library PFOCR Pathways 2023
Set type: genes read from a pathway figure of a published paper
Resource: https://pfocr.wikipathways.org/

Genes (9):
- ATG12 (autophagy related 12)
- ATG5 (autophagy related 5)
- FOXO3 (forkhead box O3)
- HDAC1 (histone deacetylase 1)
- HDAC2 (histone deacetylase 2)
- IGF1 (insulin like growth factor 1)
- PTEN (phosphatase and tensin homolog)
- SIRT1 (sirtuin 1)
- ULK1 (unc-51 like autophagy activating kinase 1)

Study: PMC4048572
